TSPAN18 (Homo sapiens): relations recorded in curated interaction databases

TSPAN18 interacts with ADAM9 (BioGRID) [PMID 33961781]; ANKRD46 (BioGRID) [PMID 33961781]; CD151 (BioGRID) [PMID 32296183]; CHST14 (BioGRID) [PMID 33961781]; CNNM3 (BioGRID) [PMID 33961781]; CXCL9 (BioGRID) [PMID 32296183]; DIPK2A (BioGRID) [PMID 33961781]; FITM2 (IntAct/BioGRID) [PMID 28514442, 33961781]; GIMAP5 (BioGRID) [PMID 32296183]; GPX8 (BioGRID) [PMID 33961781]; GRM2 (BioGRID) [PMID 32296183]; HS6ST2 (BioGRID) [PMID 33961781]; HYAL2 (BioGRID) [PMID 33961781]; IL1RL1 (BioGRID) [PMID 32296183]; ITGA6 (BioGRID) [PMID 33961781]; OLFM4 (BioGRID) [PMID 32296183]; POMGNT2 (BioGRID) [PMID 33961781]; RNF130 (BioGRID) [PMID 26186194]; SCARB1 (BioGRID) [PMID 33961781]; SCNN1A (BioGRID) [PMID 33961781]; SGCB (BioGRID) [PMID 33961781]; TMCO5A (BioGRID) [PMID 32296183]; TMEM120A (BioGRID) [PMID 32296183]; TMEM181 (BioGRID) [PMID 33961781]; TMEM218 (BioGRID) [PMID 32296183].
TSPAN18 interacts with ZDHHC13 (BioGRID) [PMID 33961781].